Organism: Mus musculus
Source: Mouse Genome Informatics, Mammalian Phenotype annotations of single-gene genotypes

Genes whose perturbation gives this phenotype (1):
- Pten (phosphatase and tensin homolog): Pten<tm1.1Yxy>/Pten<tm1.1Yxy> PMID:29969932

Phenotype: increased myocardial fiber mitochondrial DNA content
greater than expected amount of DNA contained within the mitochondria of a myocardial fiber
Identifier: MP:0014395
Synonyms: elevated myocardial fiber mitochondrial DNA content; increased adult cardiomyocyte mitochondrial genome size; increased myocardial fiber mtDNA amount
Parent terms: is a abnormal myocardial fiber mitochondrial morphology; is a increased muscle fiber mitochondrial DNA content
